Organism: Homo sapiens
Source: Enrichr library PheWeb 2019
Set type: genes mapped to variants associated with a trait
Resource: http://pheweb.sph.umich.edu/

Genes (11):
MAP2 UQCRFS1 ABCA1 TLN2 CFAP20DC GMPR COX19 TRPS1 HUNK SYNJ2 DLGAP2

Gene list: Abscess or ulceration of vulva
